Organism: Homo sapiens
Source: Harmonizome dataset GO Biological Process Annotations 2025
Set type: biological process
Association: gene-biological process associations from curated gene annotations
Measurement: association by literature curation

Genes (17):
- AIM2 (absent in melanoma 2)
- AKT1 (AKT serine/threonine kinase 1)
- FADD (Fas associated via death domain)
- FASN (fatty acid synthase)
- FOXP3 (forkhead box P3)
- GPR15LG (G protein-coupled receptor 15 ligand)
- JAK3 (Janus kinase 3)
- LGALS3 (galectin 3)
- NCKAP1L (NCK associated protein 1 like)
- PMAIP1 (phorbol-12-myristate-13-acetate-induced protein 1)
- PPP2CA (protein phosphatase 2 catalytic subunit alpha)
- PPP2R1A (protein phosphatase 2 scaffold subunit Aalpha)
- PPP2R3C (protein phosphatase 2 regulatory subunit B''gamma)
- RIPK3 (receptor interacting serine/threonine kinase 3)
- SIVA1 (SIVA1 apoptosis inducing factor)
- TNFSF14 (TNF superfamily member 14)
- ZC3H8 (zinc finger CCCH-type containing 8)

Gene list: T cell homeostasis
The process of regulating the proliferation and elimination of T cells such that the total number of T cells within a whole or part of an organism is stable over time in the absence of an outside stimulus. (Gene Ontology, GO_0043029)
Link: http://amigo.geneontology.org/amigo/term/GO:0043029
